# developmental and epileptic encephalopathy 6B

Organism: Drosophila melanogaster
Source: Alliance of Genome Resources disease annotations
Evidence codes: IEA electronic annotation

A developmental and epileptic encephalopathy characterized by early-infantile seizure onset, profoundly impaired intellectual development, and a hyperkinetic movement disorder that has material basis in heterozygous mutation in the SCN1A gene on chromosome 2q24.

Associated genes (1):
- para (paralytic): implicated via orthology, IEA based on SCN1A (Hsa)

Identifier: DOID:0070379
Synonyms: DEE6B; developmental and epileptic encephalopathy 6B, non-Dravet
Parent terms: is a autosomal dominant disease; is a developmental and epileptic encephalopathy
